Set: BUPARLISIB
Species: Homo sapiens
Database: Enrichr library DGIdb Drug Targets 2024
Set type: protein targets of a drug or compound
Resource: https://dgidb.org/

Genes (18):
APC BRAF CDKN2A FGFR1 FGFR2 HRAS NRAS PIK3CA PIK3CB PIK3CD PIK3CG PIK3R1 PIK3R2 PIK3R3 PIK3R5 PTEN STK11 TP53
